Organism: Homo sapiens
Source: Enrichr library Rare Diseases AutoRIF Gene Lists
Set type: genes associated with a disease
Resource: https://amp.pharm.mssm.edu/geneshot/

Genes (25):
NFATC4, RNASEH2B, MMP13, LDLR, COL1A1, ENPP1, LRP6, MAVS, SAMHD1, RIGI, ADAR, TREX1, VIT, BCL2, SMS, RNASEH2A, G3BP1, ABCC6, RUNX2, IGF2, KL, TGFBR2, RNASEH2C, IFIH1, HP

Gene list: Singleton Merten syndrome
